Organism: Homo sapiens
Source: Harmonizome dataset CTD Gene-Disease Associations
Set type: disease
Association: gene-disease associations by manual literature curation
Measurement: association by literature curation

Genes (38):
- CLDN14 (claudin 14)
- SPP1 (secreted phosphoprotein 1)
- POMC (proopiomelanocortin)
- TRPM7 (transient receptor potential cation channel subfamily M member 7)
- CCL2 (C-C motif chemokine ligand 2)
- IL6 (interleukin 6)
- DDIT3 (DNA damage inducible transcript 3)
- ABCC2 (ATP binding cassette subfamily C member 2)
- ALB (albumin)
- CYP3A4 (cytochrome P450 family 3 subfamily A member 4)
- CLU (clusterin)
- HMOX1 (heme oxygenase 1)
- SLC22A7 (solute carrier family 22 member 7)
- TGFB1 (transforming growth factor beta 1)
- TIMP2 (TIMP metallopeptidase inhibitor 2)
- CASP3 (caspase 3)
- NOS3 (nitric oxide synthase 3)
- DCN (decorin)
- TIMP1 (TIMP metallopeptidase inhibitor 1)
- CAT (catalase)
- TNF (tumor necrosis factor)
- ABCC3 (ATP binding cassette subfamily C member 3)
- CASP9 (caspase 9)
- ADIPOQ (adiponectin, C1Q and collagen domain containing)
- GLUL (glutamate-ammonia ligase)
- S100A8 (S100 calcium binding protein A8)
- FOS (Fos proto-oncogene, AP-1 transcription factor subunit)
- LPL (lipoprotein lipase)
- COL6A3 (collagen type VI alpha 3 chain)
- ITGAM (integrin subunit alpha M)
- RELA (RELA proto-oncogene, NF-kB subunit)
- ME1 (malic enzyme 1)
- ABCB11 (ATP binding cassette subfamily B member 11)
- IL1B (interleukin 1 beta)
- MMP2 (matrix metallopeptidase 2)
- UGT1A1 (UDP glucuronosyltransferase family 1 member A1)
- INS (insulin)
- ABCC1 (ATP binding cassette subfamily C member 1 (ABCC1 blood group))

Gene set: Kidney Calculi
Link: http://ctdbase.org/detail.go?type=disease&acc=MESH:D007669
